# complex cortical dysplasia with other brain malformations 10

Organism: Xenopus tropicalis
Source: Alliance of Genome Resources disease annotations
Evidence codes: IEA electronic annotation

A complex cortical dysplasia with other brain malformations characterized by severely impaired global development associated with abnormalities on brain imaging, including lissencephaly, cortical dysplasia, subcortical heterotopia, and paucity of white matter that has material basis in homozygous or compound heterozygous mutation in the APC2 gene on chromosome 19p13.

Associated genes (1):
- apc2 (adenomatosis polyposis coli 2): implicated via orthology, IEA based on APC2 (Hsa)

Identifier: DOID:0061143
Synonyms: CDCBM10
Parent terms: is a autosomal recessive disease; is a complex cortical dysplasia with other brain malformations
